Organism: Homo sapiens
Source: Enrichr library Rummagene kinases
Set type: gene sets mined from supplementary tables of open-access papers
Resource: https://rummagene.com/

Genes (80):
ACVR2A, ADAM33, AKAP9, ANGPT4, ANK3, ANO4, APOB, APOL1, APOL2, AR, AVPR1A, B4GALT6, BCL2L1, CYP7B1, DAB1, DUSP1, DYNC1I1, EGFL6, ELMO1, ENPP4, ENPP5, EPHB3, EPHX2, F3, FAM111A,
FMO1, FRAS1, FZD3, GADD45A, GPM6B, GSN, H1-3, HNRNPA3, HOPX, IGF1, IGF2BP1, IL17RC, IL17RE, IL6, ITGA3, KAZALD1, LGI4, LRFN4, LRRC4C, MAF, MBNL2, MET, MMP17, MTUS1, MX1,
MX2, MYH2, N4BP2, NCKAP5, OLFM2, PCDH9, PFKL, PLXDC2, POSTN, RAMP1, RC3H1, RGS20, RUNX1T1, SAA1, SAA2, SCRN2, SDK1, SERPINB9, SFRP2, SFRP4, SLCO4C1, TBC1D1, TCF4, TERF1, TGFBR1,
TPM2, TSPAN1, XRCC1, ZNF521, ZRANB2

Gene set: PMC6308911-mmc1.xlsx-ChEA IR IGH NGH-Unnamed 23 INSR
Study: PMC6308911
